Organism: Homo sapiens
Source: miEAA, NPInter mature

microRNAs (1):
- hsa-miR-221-3p

microRNA set: PEX1
